# MP_ABNORMAL_MATERNAL_DECIDUAL_LAYER_MORPHOLOGY

Organism: Mus musculus
Source: MSigDB 2026.2.Mm, Mammalian Phenotype Ontology

any structural anomaly of the maternal uterine-derived portion of the placenta

Members (24):
Adgrg6, Lif, Akt1, Comt, Calcrl, Wnt6, Ptp4a2, Ifngr1, Itgb7, Adm, Prl7d1, Il2rg, Egfr, Il11ra1, Hcst, Elavl1, Tyrobp, Smchd1, Il15, Ifng, Fbn1, Gab3, Cbs, Cr1l

Exact source: MP:0004256
